# familial temporal lobe epilepsy 5(DOID:0060752)

Organism: Caenorhabditis elegans
Source: WormEnrichr library Human Diseases from WormBase 2018
Set type: genes linked to a human disease

Genes (9):
- F02D8.4 (Peptidase M14 domain-containing protein)
- suro-1 (Putative carboxypeptidase suro-1)
- T06A4.1 (Peptidase M14 domain-containing protein;Zinc carboxypeptidase A 1)
- T06A4.3 (Peptidase M14 domain-containing protein;ShKT domain-containing protein)
- W01A8.6 (Peptidase M14 domain-containing protein)
- Y18H1A.9 (Zinc carboxypeptidase A 1)
- Y47G6A.19 (Zinc carboxypeptidase A 1)
- Y59C2A.1 (Peptidase M14 domain-containing protein)
- ZC434.9 (ShKT domain-containing protein)
